Disease: neurilemmoma
Species: Homo sapiens
Database: Alliance of Genome Resources disease annotations
Description: A neuroma that is characterized as a benign nerve sheath tumor that is composed of Schwann cells.
Identifier: DOID:3192
Synonyms: benign neurilemmoma; MPNST; neurilemmomas; neurilemmosarcoma; neurilemoma; neurinoma
Parent terms: is a cell type benign neoplasm; is a neuroma
Child terms with annotated genes: acoustic neuroma (13); schwannomatosis (5); peripheral nerve schwannoma (2)
Evidence codes: IAGP association of genotype and phenotype; IEA electronic annotation; IEP expression pattern

Associated genes (9):
- NF2 (NF2, moesin-ezrin-radixin like (MERLIN) tumor suppressor): implicated, IAGP PMID:7669741
- SIX1 (SIX homeobox 1): marker, IEP PMID:19901965
- LZTR1 (leucine zipper like post translational regulator 1): implicated, IAGP PMID:24362817
- KDR (kinase insert domain receptor): marker, IEP PMID:17570036
- CDKN2A (cyclin dependent kinase inhibitor 2A): implicated, IAGP PMID:10595918
- SERPINE1 (serpin family E member 1): marker, IEP PMID:14963743
- SNCA (synuclein alpha): marker via orthology, IEA based on Snca (Rno)
- PECAM1 (platelet and endothelial cell adhesion molecule 1): marker, IEP PMID:22555941
- ATAD5 (ATPase family AAA domain containing 5): marker, IEP PMID:20844836

Further genes annotated to more specific terms (15):
- ARTN (artemin)
- BDNF (brain derived neurotrophic factor)
- CAV1 (caveolin 1)
- CDKN1A (cyclin dependent kinase inhibitor 1A)
- COQ6 (coenzyme Q6, monooxygenase)
- CYP2E1 (cytochrome P450 family 2 subfamily E member 1)
- ERCC2 (ERCC excision repair 2, TFIIH core complex helicase subunit)
- FGFR1 (fibroblast growth factor receptor 1)
- GDNF (glial cell derived neurotrophic factor)
- IGF1 (insulin like growth factor 1)
- IGFBP3 (insulin like growth factor binding protein 3)
- KDM4B (lysine demethylase 4B)
- SMARCB1 (SWI/SNF related BAF chromatin remodeling complex subunit B1)
- TP53 (tumor protein p53)
- VEGFA (vascular endothelial growth factor A)
